Organism: Mus musculus
Source: Enrichr library Allen Brain Atlas 10x scRNA 2021
Set type: marker genes of a cell type
Resource: https://portal.brain-map.org/

Up-regulated or higher (160):
1500009L16Rik, 2210016L21Rik, 9330158H04Rik, Abhd11, Acaca, Ache, Acsl1, Adamts16, Adamts3, Adgrg6, Aff2, Ankrd34b, Arhgef18, Arrb1, Ass1, Atp1b3, Bex4, C1d, Ccdc136, Cct2, Cct4, Cct5, Chrm2, Col25a1, Crtc3,
Ctif, Ctla4, Ctxn2, Cygb, Dcaf17, Dclk2, Dap3, Dpysl3, Dpysl5, Dtd1, Dusp26, Eea1, Eef1b2, Eif2s3x, Eif3e, Eif3i, Eif3k, Eml2, Ergic3, Erp29, Fam110b, Fam13c, Fam184a, Fam204a, Fam3c,
Flot2, Fndc1, Focad, Frmd3, Gfod2, Gfpt1, Glud1, Gm1604a, Gm17276, Gm26691, Gm27241, Gm44511, Gm45846, GM45881, Gnai2, Gng4, Gpx1, Grb10, Gsdme, Gucy1a1, Gsr, Hcfc1r1, Hmox2, Hs3st5, Igbp1,
Irak1, Kantr, Ldhb, Limk2, Lrrc3b, Ltap1, Lyst, Macroh2a1, Minar2, Mirg, Mthfd2l, Mturn, Mxra7, Myl6b, Nagk, Nos1, Nrip1, Nucb2, Nudc, Nup210l, Oxtr, Pcdh18, Pink1, Pithd1, Pmm1,
Pmvk, Pou3f2, Prkar2b, Prmt2, Prune2, Psmb1, Psmb4, Pxk, Pxylp1, Rab39a, Rabac1, Rabggtb, Rack1, Rcan3, Resp18, Retreg1, Rims4, Rpl13a, Rpl23a, Rpl36al, Rpl7a-ps5, Rps13, Rps6ka2, Rtraf, S100a10,
Sc5d, Sccpdh, Scn9a, Serpinb6a, Sfrp1, Sfxn1, Sh3gl3, Skint6, Slc35e3, Slc38a9, Slc39a6, Slc4a4, Slc9a6, Snx21, Sox2, Sp9, Tbc1d30, Tceal6, Tcp1, Tent5a, Tmem117, Tmem59l, Trim17, Trmt112, Trpm3,
Tspyl2, Tuba8, Uqcrfs1, Use1, Vat1, Vstm2b, Wdr6, Zcchc12, Zfp622, Znrf2

Down-regulated or lower (46):
- A830018L16Rik (RIKEN cDNA A830018L16 gene)
- B3galt1 (UDP-Gal:betaGlcNAc beta 1,3-galactosyltransferase, polypeptide 1)
- Baiap2 (brain-specific angiogenesis inhibitor 1-associated protein 2)
- Camk2a (calcium/calmodulin-dependent protein kinase II alpha)
- Cdh2 (cadherin 2)
- Csmd1 (CUB and Sushi multiple domains 1)
- Cyria (CYFIP related Rac1 interactor A)
- Dab1 (disabled 1)
- Cit (citron)
- Elmod1 (ELMO/CED-12 domain containing 1)
- Gabbr2 (gamma-aminobutyric acid type B receptor subunit 2)
- Gabra1 (gamma-aminobutyric acid type A receptor subunit alpha 1)
- Gabrg3 (gamma-aminobutyric acid type A receptor, subunit gamma 3)
- Gas7 (growth arrest specific 7)
- Gm20642 (predicted gene 20642)
- Grm5 (glutamate receptor, metabotropic 5)
- Hmgn3 (high mobility group nucleosomal binding domain 3)
- Kcnh7 (potassium voltage-gated channel, subfamily H (eag-related), member 7)
- Khdrbs3 (KH domain containing, RNA binding, signal transduction associated 3)
- Lrp1b (low density lipoprotein-related protein 1B)
- Lrrc4c (leucine rich repeat containing 4C)
- Matk (megakaryocyte-associated tyrosine kinase)
- Mir9-2hg (Mir9-2 host gene)
- Msra (methionine sulfoxide reductase A)
- Nefl (neurofilament, light polypeptide)
- Nlgn1 (neuroligin 1)
- Nol4 (nucleolar protein 4)
- Nrg3os (neuregulin 3, opposite strand)
- Ntrk3 (neurotrophic tyrosine kinase, receptor, type 3)
- Oip5os1 (Opa interacting protein 5, opposite strand 1)
- Prickle1 (prickle planar cell polarity protein 1)
- Prickle2 (prickle planar cell polarity protein 2)
- Rasal2 (RAS protein activator like 2)
- Rasgrf1 (RAS protein-specific guanine nucleotide-releasing factor 1)
- Rgs7 (regulator of G protein signaling 7)
- Rgs7bp (regulator of G-protein signalling 7 binding protein)
- Rora (RAR-related orphan receptor alpha)
- Setbp1 (SET binding protein 1)
- Shank1 (SH3 and multiple ankyrin repeat domains 1)
- Slc24a2 (solute carrier family 24 (sodium/potassium/calcium exchanger), member 2)
- Slc8a1 (solute carrier family 8 (sodium/calcium exchanger), member 1)
- Sorbs2 (sorbin and SH3 domain containing 2)
- Spock1 (sparc/osteonectin, cwcv and kazal-like domains proteoglycan 1)
- Thrb (thyroid hormone receptor beta)
- Trim9 (tripartite motif-containing 9)
- Yaf2 (YY1 associated factor 2)

Set: Mouse 61 Sst Chodl
